Gene list: CRABP1
Species: Homo sapiens
Database: Harmonizome dataset Pathway Commons Protein-Protein Interactions
Description: cellular retinoic acid binding protein 1. This gene encodes a specific binding protein for a vitamin A family member and is thought to play an important role in retinoic acid-mediated differentiation and proliferation processes. It is structurally similar to the cellular retinol-binding proteins, but binds only retinoic acid at specific sites within the nucleus, which may contribute to vitamin A-directed differentiation in epithelial tissue. [provided by RefSeq, Jul 2008] (NCBI Entrez Gene Database, 1381)
Link: http://www.ncbi.nlm.nih.gov/gene/1381
Set type: interacting protein
Association: protein-protein associations from low-throughput or high-throughput protein-protein interaction data
Measurement: association by data aggregation

Genes (8):
CDK2 DLAT DLD MPP3 PDHA1 PDHB PDHX TRA2A
